nucleoside:sodium symporter activity
Xenopus tropicalis, Gene Ontology annotations

Enables the transfer of a solute or solutes from one side of a membrane to the other according to the reaction: nucleoside(out) + Na+(out) = nucleoside(in) + Na+(in).

Identifier: GO:0005415
Parent terms: is a nucleoside transmembrane transporter activity; is a solute:sodium symporter activity
Child terms with annotated genes: pyrimidine- and adenosine-specific:sodium symporter activity (1)
Aspect: molecular function
Evidence codes: IBA biological aspect of ancestor

Genes annotated directly (1):
- slc28a1 (solute carrier family 28 member 1): enables, IBA

Further genes annotated to more specific terms (1):
- slc28a3 (solute carrier family 28 (concentrative nucleoside transporter), member 3)
